lamina propria of seminal vesicle
Mus musculus, Alliance of Genome Resources curated wild-type expression

Identifier: EMAPA:36418
Parent terms: is a male lower urogenital tract mesenchyme; part of seminal vesicle
Aspect: anatomical structure

Genes expressed here (41):
- Acta2 (actin alpha 2, smooth muscle, aorta): (TS25, RNA in situ) PMID:21905163
- Adgre1 (adhesion G protein-coupled receptor E1): (TS25, RNA in situ) PMID:21905163
- Axin2 (axin 2): (TS25, RNA in situ) PMID:21936019
- Bmi1 (Bmi1 proto-oncogene, polycomb ring finger): (TS25, RNA in situ) PMID:21905163
- Bmp2 (bone morphogenetic protein 2): (TS25, RNA in situ) PMID:21905163
- Cd24a (CD24a antigen): (TS25, RNA in situ) PMID:21905163
- Crabp1 (cellular retinoic acid binding protein I): (TS25, RNA in situ) PMID:21905163
- Ddr2 (discoidin domain receptor family, member 2): (TS25, RNA in situ) PMID:21905163
- Dnmt1 (DNA methyltransferase 1): (TS25, RNA in situ) PMID:21905163
- Dnmt3a (DNA methyltransferase 3A): (TS25, RNA in situ) PMID:21905163
- Eaf2 (ELL associated factor 2): (TS25, RNA in situ) PMID:21905163
- Etv1 (ets variant 1): (TS25, RNA in situ) PMID:21905163
- Fgf10 (fibroblast growth factor 10): (TS25, RNA in situ) PMID:21905163
- Fgf9 (fibroblast growth factor 9): (TS25, RNA in situ) PMID:21905163
- Gata2 (GATA binding protein 2): (TS25, RNA in situ) PMID:21905163
- Ilf3 (interleukin enhancer binding factor 3): (TS25, RNA in situ) PMID:21905163
- Jag1 (jagged 1): (TS25, RNA in situ) PMID:21905163
- Kdm1a (lysine (K)-specific demethylase 1A): (TS25, RNA in situ) PMID:21905163
- Lef1 (lymphoid enhancer binding factor 1): (TS25, RNA in situ) PMID:21905163; (TS25, RNA in situ) PMID:21936019
- Lrp5 (low density lipoprotein receptor-related protein 5): (TS25, RNA in situ) PMID:21905163
- Lrp6 (low density lipoprotein receptor-related protein 6): (TS25, RNA in situ) PMID:21905163
- Msx1 (msh homeobox 1): (TS25, RNA in situ) PMID:21905163
- Pdgfrb (platelet derived growth factor receptor, beta polypeptide): (TS25, RNA in situ) PMID:21905163
- Pelo (pelota mRNA surveillance and ribosome rescue factor): (TS25, RNA in situ) PMID:21905163
- Rnf187 (ring finger protein 187): (TS25, RNA in situ) PMID:21905163
- Ror1 (receptor tyrosine kinase-like orphan receptor 1): (TS25, RNA in situ) PMID:21905163
- Ror2 (receptor tyrosine kinase-like orphan receptor 2): (TS25, RNA in situ) PMID:21905163
- Rspo1 (R-spondin 1): (TS25, RNA in situ) PMID:21936019
- Rspo3 (R-spondin 3): (TS28, RNA in situ) PMID:21936019; (TS25, RNA in situ) PMID:21936019
- Sema3c (sema domain, immunoglobulin domain (Ig), short basic domain, secreted, (semaphorin) 3C): (TS25, RNA in situ) PMID:21905163
- Snai1 (snail family zinc finger 1): (TS25, RNA in situ) PMID:21905163
- Snai2 (snail family zinc finger 2): (TS25, RNA in situ) PMID:21905163
- Srd5a2 (steroid 5 alpha-reductase 2): (TS28, RNA in situ) PMID:21936019; (TS25, RNA in situ) PMID:21905163; 1 more
- Twist2 (twist basic helix-loop-helix transcription factor 2): (TS25, RNA in situ) PMID:21905163
- Wdr77 (WD repeat domain 77): (TS25, RNA in situ) PMID:21905163
- Wnt2 (WNT family member 2): (TS25, RNA in situ) PMID:21936019
- Wnt2b (wingless-type MMTV integration siteWNT): (TS25, RNA in situ) PMID:21936019
- Wnt5b (WNT family member 5B): (TS25, RNA in situ) PMID:21936019
- Wnt9a (WNT family member 9A): (TS25, RNA in situ) PMID:21936019; (TS28, RNA in situ) PMID:21936019
- Wt1 (WT1 transcription factor): (TS25, RNA in situ) PMID:21905163
- Zeb2 (zinc finger E-box binding homeobox 2): (TS25, RNA in situ) PMID:21905163
